protein serine/threonine phosphatase inhibitor activity
Homo sapiens, Gene Ontology annotations

Binds to and stops, prevents or reduces the activity of a serine/threonine protein phosphatase, an enzyme that catalyzes the reaction: protein serine/threonine phosphate + H2O = protein serine/threonine + phosphate.

Identifier: GO:0004865
Parent terms: is a protein phosphatase inhibitor activity
Aspect: molecular function
Evidence codes: IBA biological aspect of ancestor; IDA direct assay; IEA electronic annotation; IMP mutant phenotype; ISS sequence or structural similarity; TAS traceable author statement

Genes annotated directly (16):
- MYOZ1 (myozenin 1): enables, IEA; ISS (has input PPP3CA) PMID:18846255
- PABIR1 (PP2A Aalpha (PPP2R1A) and B55A (PPP2R2A) interacting phosphatase regulator 1): enables, IMP PMID:27588481; IMP PMID:33108758; IEA; IBA
- PABIR2 (PABIR family member 2): enables, IEA; IBA
- PABIR3 (PABIR family member 3): enables, IEA; IBA
- PPP1R11 (protein phosphatase 1 regulatory inhibitor subunit 11): enables, IEA
- PPP1R14A (protein phosphatase 1 regulatory inhibitor subunit 14A): enables, IBA
- PPP1R14B (protein phosphatase 1 regulatory inhibitor subunit 14B): enables, IBA
- PPP1R14C (protein phosphatase 1 regulatory inhibitor subunit 14C): enables, IBA; IEA
- PPP1R14D (protein phosphatase 1 regulatory inhibitor subunit 14D): enables, IDA (has input UniProtKB:P62139) PMID:12974676; IBA
- PPP1R17 (protein phosphatase 1 regulatory subunit 17): enables, IBA; IEA
- PPP1R1A (protein phosphatase 1 regulatory inhibitor subunit 1A): enables, TAS PMID:8611507
- PPP1R2 (protein phosphatase 1 regulatory inhibitor subunit 2): enables, TAS PMID:8119416
- PPP1R8 (protein phosphatase 1 regulatory subunit 8): enables, TAS PMID:7499293; IBA
- PPP4R4 (protein phosphatase 4 regulatory subunit 4): enables, IDA PMID:18715871
- TPRN (taperin): enables, IDA PMID:23213405
- TRIR (telomerase RNA component interacting RNase): enables, IDA PMID:31272138
